Relations of Homo sapiens MRPS2 in curated interaction databases, through Pathway Commons

MRPS2 interacts with ABT1 (BioGRID) [PMID 33961781]; ACAD9 (BioGRID) [PMID 32877691]; ACSF3 (BioGRID) [PMID 33961781]; ACTA2 (BioGRID) [PMID 22939629]; ALYREF (IntAct/BioGRID) [PMID 30833792]; AMOT (IntAct/BioGRID) [PMID 24981860]; AMOTL1 (BioGRID) [PMID 24981860]; APOBEC3D (BioGRID) [PMID 33961781]; APP (BioGRID) [PMID 21832049]; ARMC8 (BioGRID) [PMID 29911972, 33961781]; ATAD3A (IntAct) [PMID 22453275]; AUH (BioGRID) [PMID 32877691]; AURKAIP1 (IntAct/BioGRID) [PMID 28514442, 29568061, 32737313, 33961781]; BAG1 (BioGRID) [PMID 34428256]; BCLAF1 (BioGRID) [PMID 35831314]; C1QBP (BioGRID) [PMID 22904065, 32877691]; C8orf33 (BioGRID) [PMID 35271311]; C8orf82 (BioGRID) [PMID 32877691]; CAND1 (IntAct/BioGRID) [PMID 21145461]; CCDC90B (BioGRID) [PMID 32877691]; CDC14B (BioGRID) [PMID 27432908]; CDK7 (BioGRID) [PMID 36042349]; CELF1 (BioGRID) [PMID 29395067]; CEP250 (BioGRID) [PMID 23443559]; CFTR (IntAct) [PMID 36012204].
MRPS2 interacts with CGAS (BioGRID) [PMID 30471916]; CHCHD1 (IntAct/BioGRID) [PMID 32737313, 32877691]; CLPB (BioGRID) [PMID 32877691]; CLPP (BioGRID) [PMID 32628020]; COQ8B (BioGRID) [PMID 33961781]; COX15 (BioGRID) [PMID 32877691]; COX4I1 (BioGRID) [PMID 34079125]; COX8A (BioGRID) [PMID 34079125]; CPS1 (BioGRID) [PMID 33961781]; CPSF6 (BioGRID) [PMID 35271311]; CRAT (BioGRID) [PMID 33961781]; CRYZ (BioGRID) [PMID 32877691]; CS (BioGRID) [PMID 32877691, 34079125]; CUL3 (BioGRID) [PMID 35563538]; CUL5 (IntAct/BioGRID) [PMID 21145461]; CUL7 (BioGRID) [PMID 31343991]; CYP24A1 (BioGRID) [PMID 33961781]; DAP3 (IntAct/BioGRID) [PMID 24981860, 26344197, 32737313, 33961781]; DARS2 (BioGRID) [PMID 33961781]; DDRGK1 (BioGRID) [PMID 32807901]; DDX28 (BioGRID) [PMID 32877691]; DHX30 (BioGRID) [PMID 32877691]; DIABLO (BioGRID) [PMID 32877691]; DNAJC15 (BioGRID) [PMID 33957083]; DNAJC19 (BioGRID) [PMID 33957083].
MRPS2 interacts with DNAJC28 (BioGRID) [PMID 33957083]; DPF2 (BioGRID) [PMID 28533407]; DUSP11 (BioGRID) [PMID 27432908]; DYNLL1 (BioGRID) [PMID 24981860]; E4F1 (IntAct/BioGRID) [PMID 28514442, 33961781]; EFTUD2 (BioGRID) [PMID 28515276]; ELAC2 (BioGRID) [PMID 33961781]; ELAVL1 (BioGRID) [PMID 29395067]; ERAL1 (BioGRID) [PMID 26186194, 33961781]; ESR1 (IntAct/BioGRID) [PMID 21182203, 31527615]; ESR2 (IntAct/BioGRID) [PMID 21182203, 29509190]; EXD2 (BioGRID) [PMID 32877691]; FAM120A (BioGRID) [PMID 33961781]; FASTKD2 (BioGRID) [PMID 32877691]; FASTKD3 (IntAct/BioGRID) [PMID 20869947, 32877691]; FASTKD5 (BioGRID) [PMID 32877691]; FGFR1 (IntAct/BioGRID) [PMID 31980649]; FOXA1 (BioGRID) [PMID 30572598]; FZR1 (BioGRID) [PMID 33306668]; GADD45GIP1 (IntAct) [PMID 32737313]; GATD3 (BioGRID) [PMID 32877691]; GFM1 (IntAct/BioGRID) [PMID 32737313, 32877691]; GFM2 (BioGRID) [PMID 32877691]; GID4 (BioGRID) [PMID 33961781]; GID8 (BioGRID) [PMID 33961781].
MRPS2 interacts with GLI4 (BioGRID) [PMID 33961781]; GRB7 (IntAct/BioGRID) [PMID 31980649]; GRSF1 (BioGRID) [PMID 23473034, 29395067, 32877691]; HAPSTR1 (BioGRID) [PMID 33660365]; HCK (IntAct/BioGRID) [PMID 32707033]; HDHD5 (BioGRID) [PMID 33961781]; HEATR3 (BioGRID) [PMID 35271311]; HEXIM1 (BioGRID) [PMID 29845934]; HINT2 (BioGRID) [PMID 32877691]; HNRNPA1 (BioGRID) [PMID 25324306]; HNRNPU (IntAct/BioGRID) [PMID 26496610, 33961781]; HNRNPUL2 (BioGRID) [PMID 35831314]; HSCB (BioGRID) [PMID 33957083]; HSD17B8 (BioGRID) [PMID 26186194]; HSPD1 (IntAct/BioGRID) [PMID 29568061]; IGF2BP2 (BioGRID) [PMID 29395067]; IMMP2L (IntAct/BioGRID) [PMID 31617661]; JUN (IntAct) [PMID 25609649]; KGD4 (BioGRID) [PMID 35831314]; KLC2 (IntAct/BioGRID) [PMID 26496610]; KLF12 (IntAct/BioGRID) [PMID 35140242]; KLF15 (IntAct/BioGRID) [PMID 35140242]; KLF16 (IntAct/BioGRID) [PMID 35140242]; KLF4 (IntAct/BioGRID) [PMID 35140242]; LARP7 (BioGRID) [PMID 29845934].
MRPS2 interacts with LARS2 (BioGRID) [PMID 33961781]; LIN28A (IntAct) [PMID 34816099]; LMNA (BioGRID) [PMID 32344865]; LONP1 (BioGRID) [PMID 32877691, 33961781]; LRPPRC (BioGRID) [PMID 32877691]; LYPLA1 (BioGRID) [PMID 33961781]; MAFB (BioGRID) [PMID 31822558]; MAP4K3 (BioGRID) [PMID 32640226]; MAST1 (IntAct/BioGRID) [PMID 32707033]; MCAT (BioGRID) [PMID 33961781]; MCCC1 (BioGRID) [PMID 33961781]; MCU (BioGRID) [PMID 32877691]; MCUB (BioGRID) [PMID 32877691]; MCUR1 (BioGRID) [PMID 32877691]; MDH2 (BioGRID) [PMID 32877691]; MEPCE (BioGRID) [PMID 29845934]; METTL15 (BioGRID) [PMID 32877691]; METTL17 (BioGRID) [PMID 32877691, 33961781]; MEX3B (BioGRID) [PMID 29395067]; MGME1 (BioGRID) [PMID 33961781]; MGST3 (IntAct) [PMID 29568061]; MKLN1 (BioGRID) [PMID 33961781]; MRM1 (BioGRID) [PMID 29568061]; MRPL10 (IntAct) [PMID 32737313]; MRPL11 (IntAct/BioGRID) [PMID 32737313, 32877691].
MRPS2 interacts with MRPL12 (IntAct) [PMID 32737313]; MRPL13 (IntAct) [PMID 32737313]; MRPL14 (IntAct) [PMID 32737313]; MRPL15 (IntAct) [PMID 32737313]; MRPL16 (IntAct) [PMID 32737313]; MRPL17 (IntAct) [PMID 32737313]; MRPL19 (IntAct) [PMID 32737313]; MRPL2 (IntAct/BioGRID) [PMID 32737313, 33961781]; MRPL20 (IntAct) [PMID 32737313]; MRPL21 (IntAct) [PMID 32737313]; MRPL23 (IntAct) [PMID 32737313]; MRPL24 (IntAct) [PMID 32737313]; MRPL27 (IntAct) [PMID 32737313]; MRPL28 (IntAct) [PMID 32737313]; MRPL3 (IntAct) [PMID 32737313]; MRPL30 (IntAct) [PMID 32737313]; MRPL32 (IntAct) [PMID 32737313]; MRPL33 (IntAct) [PMID 32737313]; MRPL34 (IntAct) [PMID 32737313]; MRPL35 (IntAct) [PMID 32737313]; MRPL36 (IntAct) [PMID 32737313]; MRPL37 (IntAct) [PMID 32737313]; MRPL38 (IntAct) [PMID 32737313]; MRPL39 (IntAct) [PMID 32737313]; MRPL4 (IntAct) [PMID 32737313].
MRPS2 interacts with MRPL40 (IntAct) [PMID 32737313]; MRPL41 (IntAct) [PMID 32737313]; MRPL42 (IntAct) [PMID 32737313]; MRPL43 (IntAct) [PMID 32737313]; MRPL44 (IntAct) [PMID 32737313]; MRPL45 (IntAct) [PMID 32737313]; MRPL46 (IntAct) [PMID 32737313]; MRPL47 (IntAct) [PMID 32737313]; MRPL48 (IntAct) [PMID 32737313]; MRPL49 (IntAct) [PMID 32737313]; MRPL50 (IntAct) [PMID 32737313]; MRPL51 (IntAct) [PMID 32737313]; MRPL53 (IntAct) [PMID 32737313]; MRPL54 (IntAct) [PMID 32737313]; MRPL55 (IntAct) [PMID 32737313]; MRPL57 (IntAct) [PMID 32737313]; MRPL58 (IntAct/BioGRID) [PMID 20186120, 32737313, 32877691]; MRPL9 (IntAct) [PMID 32737313]; MRPS10 (IntAct/BioGRID) [PMID 24981860, 32737313, 33961781]; MRPS11 (IntAct/BioGRID) [PMID 26186194, 28514442, 32737313, 33961781]; MRPS12 (IntAct/BioGRID) [PMID 32737313, 32877691]; MRPS14 (IntAct/BioGRID) [PMID 24981860, 26186194, 32737313, 33961781]; MRPS15 (IntAct/BioGRID) [PMID 28514442, 32737313, 33961781]; MRPS16 (IntAct/BioGRID) [PMID 22939629, 26344197, 32737313, 33961781]; MRPS17 (IntAct/BioGRID) [PMID 32737313, 33961781].
MRPS2 interacts with MRPS18A (IntAct) [PMID 32737313]; MRPS18B (IntAct/BioGRID) [PMID 26344197, 32737313, 33961781, 35831314]; MRPS18C (IntAct/BioGRID) [PMID 26186194, 32737313, 33961781]; MRPS21 (IntAct/BioGRID) [PMID 32737313, 33961781]; MRPS22 (IntAct/BioGRID) [PMID 26344197, 32737313, 33961781, 35831314]; MRPS23 (IntAct/BioGRID) [PMID 24981860, 26186194, 26344197, 28514442, 32737313, 33961781]; MRPS24 (IntAct/BioGRID) [PMID 24981860, 32737313, 33961781]; MRPS25 (IntAct/BioGRID) [PMID 32737313, 33961781]; MRPS26 (IntAct/BioGRID) [PMID 32737313, 32877691, 33961781]; MRPS27 (IntAct/BioGRID) [PMID 28514442, 32737313, 33961781]; MRPS28 (IntAct/BioGRID) [PMID 24981860, 26186194, 26344197, 28514442, 32737313, 33961781]; MRPS30 (IntAct) [PMID 32737313]; MRPS31 (IntAct/BioGRID) [PMID 24981860, 26186194, 28514442, 32737313, 33961781]; MRPS33 (IntAct/BioGRID) [PMID 26186194, 32737313, 33961781]; MRPS34 (IntAct/BioGRID) [PMID 28514442, 32737313, 33961781]; MRPS35 (IntAct/BioGRID) [PMID 24981860, 26344197, 32737313, 33961781]; MRPS5 (IntAct/BioGRID) [PMID 26186194, 28514442, 32737313, 33961781]; MRPS6 (IntAct/BioGRID) [PMID 32737313, 33961781]; MRPS7 (IntAct/BioGRID) [PMID 26186194, 28514442, 32737313, 33961781]; MRPS9 (IntAct/BioGRID) [PMID 22939629, 24981860, 26186194, 26344197, 28514442, 32737313 and 1 more]; MRRF (BioGRID) [PMID 32877691]; MTERF3 (BioGRID) [PMID 32877691]; MTFMT (BioGRID) [PMID 32877691]; MTG1 (BioGRID) [PMID 32877691]; MTG2 (BioGRID) [PMID 32877691].
MRPS2 interacts with MTIF2 (BioGRID) [PMID 32877691]; MTIF3 (BioGRID) [PMID 32877691]; MTNAP1 (BioGRID) [PMID 32877691]; MTO1 (BioGRID) [PMID 33961781]; MTRES1 (BioGRID) [PMID 32877691]; MTRF1 (BioGRID) [PMID 32877691]; MTRF1L (BioGRID) [PMID 32877691]; MTRFR (BioGRID) [PMID 32877691]; MYC (BioGRID) [PMID 35013218]; MYCN (BioGRID) [PMID 35013218]; NARS2 (BioGRID) [PMID 33961781]; NGRN (BioGRID) [PMID 32877691]; NOA1 (BioGRID) [PMID 33961781]; NOP53 (BioGRID) [PMID 33961781]; NR2C2 (BioGRID) [PMID 30463901]; NR2F6 (BioGRID) [PMID 33961781]; NR3C1 (BioGRID) [PMID 31182584]; NSUN4 (BioGRID) [PMID 33961781]; NTRK1 (BioGRID) [PMID 25921289]; OGDH (BioGRID) [PMID 22939629]; OTC (BioGRID) [PMID 32877691]; PCBP1 (BioGRID) [PMID 27684187]; PDHA1 (BioGRID) [PMID 34079125]; PDK1 (IntAct/BioGRID) [PMID 29568061]; PMPCA (BioGRID) [PMID 32877691].
MRPS2 interacts with PMPCB (BioGRID) [PMID 32877691]; POLG (BioGRID) [PMID 33961781]; POLRMT (BioGRID) [PMID 33961781]; PPOX (BioGRID) [PMID 33961781]; PRKCI (IntAct/BioGRID) [PMID 31980649]; PRKCZ (IntAct/BioGRID) [PMID 31980649]; PRKN (BioGRID) [PMID 35256949, 35509820]; PRORP (BioGRID) [PMID 33961781]; PRR3 (BioGRID) [PMID 33961781]; PTCD3 (IntAct/BioGRID) [PMID 24981860, 26186194, 26344197, 32737313, 33961781]; PTPRR (IntAct/BioGRID) [PMID 31980649]; RAF1 (BioGRID) [PMID 36244648]; RANBP10 (BioGRID) [PMID 33961781]; RBM42 (IntAct/BioGRID) [PMID 28514442]; RBM47 (BioGRID) [PMID 29395067]; RBMS2 (BioGRID) [PMID 33961781]; RC3H1 (BioGRID) [PMID 30209976]; RC3H2 (BioGRID) [PMID 30209976]; RECQL4 (BioGRID) [PMID 29229926]; RHOA (BioGRID) [PMID 31871319]; RHOG (BioGRID) [PMID 31871319]; RMND1 (BioGRID) [PMID 32877691]; RNF157 (BioGRID) [PMID 28655764]; RPL10 (BioGRID) [PMID 33961781]; RPL26 (BioGRID) [PMID 33961781].
MRPS2 interacts with RPL36AL (BioGRID) [PMID 33961781]; RPL6 (IntAct/BioGRID) [PMID 26186194, 28514442]; RPS23 (BioGRID) [PMID 35831314]; RPS6 (IntAct/BioGRID) [PMID 29568061]; RPS9 (BioGRID) [PMID 33961781]; RPUSD3 (BioGRID) [PMID 32877691]; RPUSD4 (BioGRID) [PMID 32877691]; RSAD1 (BioGRID) [PMID 33961781]; RYBP (IntAct/BioGRID) [PMID 34316702]; SARDH (BioGRID) [PMID 33961781]; SLC25A12 (BioGRID) [PMID 32877691]; SLC25A51 (BioGRID) [PMID 32877691]; SLIRP (BioGRID) [PMID 32877691]; SNRNP70 (BioGRID) [PMID 29802200]; SOX2 (BioGRID) [PMID 34732716]; SPDL1 (BioGRID) [PMID 30258100]; SRSF3 (BioGRID) [PMID 33961781]; SRSF5 (BioGRID) [PMID 33961781]; SRSF7 (BioGRID) [PMID 33961781]; SSBP1 (IntAct/BioGRID) [PMID 22453275, 22939629, 32877691]; SUPV3L1 (BioGRID) [PMID 33961781]; SURF1 (BioGRID) [PMID 32877691]; TACO1 (BioGRID) [PMID 32877691]; TARS2 (BioGRID) [PMID 33961781]; TBC1D32 (BioGRID) [PMID 32060556].
MRPS2 interacts with TBRG4 (BioGRID) [PMID 32877691]; TCF7L2 (IntAct/BioGRID) [PMID 30833792]; TEFM (BioGRID) [PMID 32877691]; TFAM (IntAct/BioGRID) [PMID 22453275, 32877691]; THAP12 (BioGRID) [PMID 33961781]; TIMM29 (BioGRID) [PMID 32877691]; TMEM70 (BioGRID) [PMID 32877691]; TMLHE (BioGRID) [PMID 33961781]; TP53 (BioGRID) [PMID 23443559]; TPD52 (IntAct/BioGRID) [PMID 26186194, 28514442, 33961781]; TPD52L2 (IntAct/BioGRID) [PMID 26186194, 28514442, 33961781]; TRA2A (IntAct/BioGRID) [PMID 26186194, 28514442, 33961781]; TRIM67 (BioGRID) [PMID 36215168]; TRMT10B (IntAct/BioGRID) [PMID 26186194, 28514442, 33961781]; TRMT61B (IntAct/BioGRID) [PMID 29568061]; TRUB2 (BioGRID) [PMID 32877691]; TSFM (BioGRID) [PMID 32877691]; TUBGCP3 (BioGRID) [PMID 23443559]; TUFM (BioGRID) [PMID 32877691]; UFL1 (BioGRID) [PMID 32807901]; VWA8 (BioGRID) [PMID 32877691]; WDR70 (BioGRID) [PMID 24981860]; YBX1 (BioGRID) [PMID 33961781]; YBX2 (BioGRID) [PMID 33961781]; YPEL5 (BioGRID) [PMID 24981860].
MRPS2 interacts with ZBTB47 (BioGRID) [PMID 33961781]; ZBTB48 (IntAct/BioGRID) [PMID 28514442, 33961781]; ZC3H3 (BioGRID) [PMID 26186194, 33961781]; ZC3H7A (BioGRID) [PMID 29395067]; ZC3HAV1 (BioGRID) [PMID 29395067]; ZFYVE1 (BioGRID) [PMID 33499712]; ZNF133 (IntAct/BioGRID) [PMID 28514442, 33961781]; ZNF460 (BioGRID) [PMID 33961781]; ZNF574 (BioGRID) [PMID 33961781]; ZNF707 (BioGRID) [PMID 26186194]; ZNF746 (BioGRID) [PMID 25315684]; ZRANB1 (BioGRID) [PMID 35944360].
MRPS2 is in a complex with AURKAIP1 (IntAct) [PMID 14681455, 25838379, 26789594, 27023846]; CHCHD1 (IntAct) [PMID 14681455, 25838379, 26789594, 27023846]; DAP3 (IntAct/CORUM) [PMID 14681386, 14681455, 25838379, 26789594, 27023846]; KGD4 (CORUM) [PMID 14681386]; LACTB (CORUM) [PMID 14681386]; MRPL1 (CORUM) [PMID 14681386]; MRPL10 (CORUM) [PMID 14681386]; MRPL11 (CORUM) [PMID 14681386]; MRPL12 (CORUM) [PMID 14681386]; MRPL13 (CORUM) [PMID 14681386]; MRPL14 (CORUM) [PMID 14681386]; MRPL15 (CORUM) [PMID 14681386]; MRPL16 (CORUM) [PMID 14681386]; MRPL17 (CORUM) [PMID 14681386]; MRPL18 (CORUM) [PMID 14681386]; MRPL19 (CORUM) [PMID 14681386]; MRPL2 (CORUM) [PMID 14681386]; MRPL20 (CORUM) [PMID 14681386]; MRPL21 (CORUM) [PMID 14681386]; MRPL22 (CORUM) [PMID 14681386]; MRPL23 (CORUM) [PMID 14681386]; MRPL24 (CORUM) [PMID 14681386]; MRPL27 (CORUM) [PMID 14681386]; MRPL28 (CORUM) [PMID 14681386]; MRPL3 (CORUM) [PMID 14681386].
MRPS2 is in a complex with MRPL30 (CORUM) [PMID 14681386]; MRPL32 (CORUM) [PMID 14681386]; MRPL33 (CORUM) [PMID 14681386]; MRPL34 (CORUM) [PMID 14681386]; MRPL35 (CORUM) [PMID 14681386]; MRPL36 (CORUM) [PMID 14681386]; MRPL37 (CORUM) [PMID 14681386]; MRPL38 (CORUM) [PMID 14681386]; MRPL39 (CORUM) [PMID 14681386]; MRPL4 (CORUM) [PMID 14681386]; MRPL40 (CORUM) [PMID 14681386]; MRPL41 (CORUM) [PMID 14681386]; MRPL42 (CORUM) [PMID 14681386]; MRPL43 (CORUM) [PMID 14681386]; MRPL44 (CORUM) [PMID 14681386]; MRPL45 (CORUM) [PMID 14681386]; MRPL46 (CORUM) [PMID 14681386]; MRPL47 (CORUM) [PMID 14681386]; MRPL48 (CORUM) [PMID 14681386]; MRPL49 (CORUM) [PMID 14681386]; MRPL50 (CORUM) [PMID 14681386]; MRPL51 (CORUM) [PMID 14681386]; MRPL52 (CORUM) [PMID 14681386]; MRPL53 (CORUM) [PMID 14681386]; MRPL54 (CORUM) [PMID 14681386].
MRPS2 is in a complex with MRPL55 (CORUM) [PMID 14681386]; MRPL9 (CORUM) [PMID 14681386]; MRPS10 (IntAct/CORUM) [PMID 14681386, 14681455, 25838379, 26789594, 27023846]; MRPS11 (IntAct/CORUM) [PMID 14681386, 14681455, 25838379, 26789594, 27023846]; MRPS12 (IntAct/CORUM) [PMID 14681386, 14681455, 25838379, 26789594, 27023846]; MRPS14 (IntAct/CORUM) [PMID 14681386, 14681455, 25838379, 26789594, 27023846]; MRPS15 (IntAct/CORUM) [PMID 14681386, 14681455, 25838379, 26789594, 27023846]; MRPS16 (IntAct/CORUM) [PMID 14681386, 14681455, 25838379, 26789594, 27023846]; MRPS17 (IntAct/CORUM) [PMID 14681386, 14681455, 25838379, 26789594, 27023846]; MRPS18A (CORUM) [PMID 14681386]; MRPS18B (IntAct/CORUM) [PMID 14681386, 14681455, 25838379, 26789594, 27023846]; MRPS18C (IntAct/CORUM) [PMID 14681386, 14681455, 25838379, 26789594, 27023846]; MRPS21 (IntAct/CORUM) [PMID 14681386, 14681455, 25838379, 26789594, 27023846]; MRPS22 (IntAct/CORUM) [PMID 14681386, 14681455, 25838379, 26789594, 27023846]; MRPS23 (IntAct/CORUM) [PMID 14681386, 14681455, 25838379, 26789594, 27023846]; MRPS24 (IntAct/CORUM) [PMID 14681386, 14681455, 25838379, 26789594, 27023846]; MRPS25 (IntAct/CORUM) [PMID 14681386, 14681455, 25838379, 26789594, 27023846]; MRPS26 (IntAct/CORUM) [PMID 14681386, 14681455, 25838379, 26789594, 27023846]; MRPS27 (IntAct/CORUM) [PMID 14681386, 14681455, 25838379, 26789594, 27023846]; MRPS28 (IntAct/CORUM) [PMID 14681386, 14681455, 25838379, 26789594, 27023846]; MRPS30 (CORUM) [PMID 14681386]; MRPS31 (IntAct/CORUM) [PMID 14681386, 14681455, 25838379, 26789594, 27023846]; MRPS33 (IntAct/CORUM) [PMID 14681386, 14681455, 25838379, 26789594, 27023846]; MRPS34 (IntAct/CORUM) [PMID 14681386, 14681455, 25838379, 26789594, 27023846]; MRPS35 (IntAct/CORUM) [PMID 14681386, 14681455, 25838379, 26789594, 27023846].
MRPS2 is in a complex with MRPS5 (IntAct/CORUM) [PMID 14681386, 14681455, 25838379, 26789594, 27023846]; MRPS6 (IntAct/CORUM) [PMID 14681386, 14681455, 25838379, 26789594, 27023846]; MRPS7 (IntAct/CORUM) [PMID 14681386, 14681455, 25838379, 26789594, 27023846]; MRPS9 (IntAct/CORUM) [PMID 14681386, 14681455, 25838379, 26789594, 27023846]; PTCD3 (IntAct) [PMID 14681455, 25838379, 26789594, 27023846].